Organism: Homo sapiens
Source: Enrichr library CM4AI U2OS Protein Localization Assemblies
Set type: subunits of a protein complex or assembly
Resource: https://cm4ai.org/

Genes (44):
ANAPC1, ANAPC10, ANAPC2, ANAPC5, ANAPC7, BORA, BTRC, BUB1, BUB1B, CCNA1, CCNA2, CCND1, CCNE1, CDC20, CDC26, CDC27, CDC34, CDK1, CDK2, CDKN1C, CDKN3, CDPF1, CKAP2, CKS1B, CTSA,
CUEDC2, E2F4, ERCC2, FBXO4, FBXO5, FZR1, KIF20A, L3MBTL1, LIN37, MCC, NEK2, NUBP2, POLA1, RBL1, RNASEH1, RRM2B, RTKN2, SHMT1, SKP1

Gene set: CELL CYCLE AND DIVISION REGULATION
